Organism: Homo sapiens
Source: ChEA3 tissue library, muscle
Content: genes co-expressed with the factor in samples of this tissue

Co-expressed genes (300):
AFTPH, MBNL1, SAMD8, VCPIP1, ZBTB11, RC3H1, DIAPH2, RBMS3, PURA, CNST, TRIP11, ATG2B, CACUL1, ELK4, ICE1, EEA1, RNF180, RAB30, INVS, MED13, MLH3, EXOC8, ZBED6, ZNF236, POLK,
DEFB122, INO80, ZNF148, UBE4A, PTPN14, RB1CC1, BLTP1, ZC3H11A, TPP2, XRN1, RFX7, CDK13, APC, PHF3, STYX, PPP2R5E, ATXN7, DNAJC16, USP53, AHCTF1, CDC42BPA, BRD10, SENP6, SBNO1, ARHGAP21,
LARP1B, ERCC6, HOOK3, MAP4K3, SNX13, TRAPPC11, ZNF782, USP34, UACA, VPS13C, ANO6, CEP350, GOLGA4, RP11-274B21.1, NBEAL1, ASH1L, SPAG9, ZNF587B, PRRG1, PRDM10, UBE2CP1, FBXL4, WDR7, MORC3, CLOCK,
USP32, UBR2, ZFYVE9, HECTD1, IKZF2, MBNL2, ANKRD12, SCAF11, MKLN1, VTI1A, LMBRD2, TTC21B, KCND3, RNF169, RORA, ZNF407, DST, DENND4A, DDX6, FNIP1, UBR5, BDP1, STAG1, TRPM7, ST7L,
ZC3H12C, CPLANE1, TNKS, CHD9, PPP6R3, DMXL1, RAD50, BLTP3B, KMT2C, AKAP9, GDAP2, PHC3, HMGB3P14, MAP3K2, ARFGEF1, USP45, FBXW7, FGD4, RUFY2, USP25, ITPR2, ZNF510, C3orf49, ZCCHC2, ZNF573,
KRIT1, INO80D, ZNF398, UBN2, HCFC2, SPG11, GAPVD1, LATS1, UBR1, WAPL, PALS1, RBM41, AL109923.1, CLCC1, MIGA1, GPR135, KRR1, DCUN1D1, ZNF577, AP4E1, ZFHX4, RP11-277I20.2, MTMR10, IDE, YTHDC2,
CPED1, RNF111, ZBTB38, BRWD1, LNPK, RNF6, ERCC6L2, TRIP12, CBX5P1, TLK2, CPSF2, RASSF8, HIVEP2, LIN7C, RALGAPA1, BIRC6, TAS2R30, PWWP2A, CSPP1, APLF, BRAP, SKIC3, VPS13D, BRAF, PDZD8,
ZNF417, FEM1C, RPL39P26, RGS7BP, RIF1, ABCA6, CCDC66, PCNX1, CREBRF, ACOX1, TNRC6A, STRN3, SMAD4, NPAT, RAB3GAP1, HMGN1P8, RP11-578F21.1, HEATR5A, RELCH, GIGYF2, NEK4, NME9, ABCA5, CRYBG3, AFF1,
PIKFYVE, USP24, ROCK2, ZNF507, USP40, DUTP7, TMEM14EP, LYST, PIK3CA, NAA35, DDX10P1, ZNF81, RICTOR, BNIP2, PRRX1, CLIP1, VPS13A, FAM204CP, PYGO1, CNOT4, DENND4C, TDRD3, ZNF654, ZFP91, ZNF780B,
ANKRD36BP1, PCF11, DPP8, CTD-2540L5.9, GCC2, PTAR1, USP9X, TAS2R31, ZNF460, ZNF619, PDE1C, SNX25, SETD2, TOR1AIP2, NFAT5, KDM7A, USP15, RPS6KA3, FBXL20, ZNF17, LNPEP, OTULIN, RP11-445J14.1, GPATCH2L, BCLAF3,
RANBP2, ZNF484, RIC1, TRAPPC8, IGIP, GPBP1L1, RP11-443F16.1, PHACTR2, ABCA9, NCOR1, N4BP2L2, CHM, NRDE2, ZNF451, TAB3, ARHGEF12, MDN1, CACYBPP1, RPS20P20, PPFIA1, SECISBP2L, TAS2R64P, MYO9A, CACNA2D1, USP31,
PHF20, SPPL2A, ZFX, GCFC2, DOP1A, DNAJC13, BICRAL, TCP11L2, ZNF721, RP5-1049G16.4, GPD2, TENT2, AIMP1P2, PIK3CB, MTRNR2L8, SMG1P5, ZNF594, MED13L, ZNF25, C6orf163, HMGN1P24, RPS6KB1, SNRPGP4, ZNF652, RAB11FIP1P1

Transcription factor: NCOA3 (nuclear receptor coactivator 3)
